Transcription factor: FAM170A (family with sequence similarity 170 member A)
Species: Homo sapiens
Database: ChEA3 tissue library, other lower GI
Content: genes co-expressed with the factor in samples of this tissue

Co-expressed genes (300):
RPL36AP26, GAPDHP41, RPSAP17, AL590763.16, GAPDHP15, ZBTB8OSP2, AC009313.2, OR7E149P, OR7E16P, RP11-112N19.2, RP11-552J9.9, GPR32, TEX44, SPCS2P3, SINHCAFP2, RP11-347H15.2, IQSEC3P1, COX11P1, RP3-348I23.3, RPS7P13, HNRNPCP3, RP11-455J15.1, RP4-575N6.2, CTD-2528L19.3, LYG2,
RP11-5N11.1, TTLL13, RSPH1, CTC-512J14.5, CTD-2325A15.3, DRC12, CBX3P7, RPL23AP37, PCOTH, CTD-2026G22.1, RP11-344P13.3, EFCAB10, RPL27AP8, OSCP1, TEKT1, LHFPL1, C22orf15, KRT18P24, TUBA4B, LCN8, DCDC2B, SACK1C, FAM81B, RP11-15K19.2, GAS2L2,
NAPSB, RP11-796G6.1, RPL23AP38, CIMAP3, BTF3L4P1, CFAP45, AC080125.1, ERLN, KRT18P27, CFAP210, TSNAXIP1, CAPSL, KRT8P24, CFAP126, ABHD17AP1, MORN5, TRIM55, LRRC71, TEKT2, CACYBPP2, CIBAR2, KRT18P39, CIMIP1, KRT18P6, CFAP144,
DHH, RPS26P8, DRC2, LRRC10B, PPP1R42, RHOXF2, CH17-184J24.1, RP4-791K14.2, PLEKHB1, CD164L2, C1orf87, SPAG8, CFAP299, CDHR4, MSLNL, RFX2, RPL21P10, C10orf53, MTND2P29, HOATZ, KRT18P8, RP11-467J12.4, AKAP14, NRBF2P3, DNALI1,
DYDC2, CCDC78, ANKRD66, CCDC33, RIBC2, SNTN, ROPN1L, DNAI1, GSTA3, KRT18P12, DRC10, KRT8P20, TEX26, DAZAP2P1, SPEF1, RP11-493E3.2, C10orf120, RP11-349G13.2, SPMIP6, OR6C68, PPATP1, FDX1P1, CIMIP2B, KRTAP5-5, MAPK15,
FANK1, RP11-466F5.3, CFAP161, DLEC1P1, AC009274.6, RIIAD1, MORN1, CFAP90, NF1P9, CICP22, C11orf16, CCDC187, AC007969.5, RP11-393M18.5, ZMYND10, TP73, OR6V1, PTP4A1P2, DRC3, RP11-307E17.11, CFAP61, CFAP53, LRRC23, KIF9, TRIM43CP,
CCDC17, AC117947.1, CTD-2537I9.19, RP4-620F22.3, ARMC3, SLC47A2, EEF1A1P39, RP11-972K6.1, CFAP95, RPL23AP75, EIF3KP2, USP8P1, TLK1P1, RPL12P21, RP11-681L4.2, CFAP52, TP53AIP1, RP11-263K19.8, ATP8A2P3, BRD7P2, RP11-57B24.1, RP11-163G10.4, TEKT4, ODAD4, CCDC34,
SPA17, LRTOMT, KRT18P64, DPCD, DNAAF4, TPPP3, AC005077.8, OR13G1, WFDC2, RP11-567G24.1, NXF3, RP11-407N8.4, TMEM270, ABCC12, C6orf52, OR1C1, DNAI2, SPATA33, ANKMY1, RSPH14, RP11-84O12.2, CALML4, PSENEN, CAPS, HMGB3P5,
HNRNPA1P37, RPLP1P6, HMGB1P44, LDLRAD1, LRRC46, ETDB, PEBP4, CFAP276, SPINK8, CLXN, CFAP157, CCDC81, CTC-505O3.1, MICOS10P3, CPXCR1, MORN2, SRP68P2, TUBB4B, RP11-315D16.2, CFAP107, RP11-57C19.6, CFAP141, RP11-430C1.2, RP11-490G8.1, MTAPP2,
MRPL53P1, RP11-569D9.5, GMPR, CCDC170, EFCAB12, CFAP100, DYNLRB2, RP11-98D18.7, DHRS7B, FAM229B, ABC13-48559800H2.1, MNS1, RPSAP14, RP11-402K9.1, LRP5L, TSTD1, TPM3P6, OFD1, RP4-730K3.3, RP1-181J22.1, CFAP298, DNAH9, GAPDHP73, XXBAC-BCX105G6.12, KRT18P42,
FAM181A, PRSS50, ZNF282, SPMAP1, CFAP184, DRC4, CFAP57, PIERCE1, SERPINA4, RRAD, KRT18P37, KIF19, KIF27, C21orf58, KRTAP5-7, FTH1P7, MUC1, CCDC40, CCDC60, C20orf96, FAM174B, SMIM22, VWA3B, CMTM8, CITED4,
KRT8P28, RPL23AP66, ALOX12B, CTD-3074O7.11, PRR34, CCNA1, HYDIN, DYNLT2B, WDR93, MRLN, TCTN1, CETN2, RP11-941H19.1, FCF1P7, GAPDHP33, DRC1, PIR, RP11-546B8.6, RSPH3, RP3-382I10.3, DRC7, RP11-1166P10.6, SAXO4, CFAP77, FHAD1
